Organism: Homo sapiens
Source: Probes & Drugs

Targets (8):
- HDAC1 (histone deacetylase 1): biochemical pActivity 7.35
- HDAC10 (histone deacetylase 10): biochemical pActivity 6.93
- HDAC11 (histone deacetylase 11): biochemical pActivity 7.66
- HDAC2 (histone deacetylase 2): biochemical pActivity 6.94
- HDAC3 (histone deacetylase 3): biochemical pActivity 7.05
- HDAC6 (histone deacetylase 6): biochemical pActivity 8.37
- HDAC8 (histone deacetylase 8): biochemical pActivity 6.94
- NCOR2 (nuclear receptor corepressor 2): biochemical pActivity 7.05

Compound: PD085846
